Organism: Homo sapiens
Source: TransmiR v3, ChIP-seq

Level 1: binding at a predicted promoter (1):
hsa-mir-12136

Transcription factor: RBBP8 (RB binding protein 8, endonuclease)
